# retinitis pigmentosa-deafness syndrome

Organism: Rattus norvegicus
Source: Rat Genome Database disease ontology annotations
Evidence codes: ISO sequence orthology

An Usher syndrome characterized by retinitis pigmentosa and onset of sensorineural hearing impairment in the teens that has material basis in mutation in the MTTS2 gene in the mitochondrial genome.

Genes annotated directly (3):
- Cdh23 (cadherin-related 23): ISO from ClinVar PMID:18429043
- Ush2a (usherin): ISO from ClinVar PMID:24033266
- Whrn (whirlin): ISO from ClinVar PMID:21569298

Identifier: DOID:0110829
Parent terms: is a Usher syndrome; is a autosomal dominant disease
